anatomical structure homeostasis (GO:0060249)
Danio rerio, FishEnrichr library GO Biological Process 2018

Set type: genes annotated to a Gene Ontology biological process

Genes (9):
- telo2 (TEL2, telomere maintenance 2, homolog (S. cerevisiae))
- xrcc5 (X-ray repair complementing 5)
- fgf20a (fibroblast growth factor 20a)
- rif1 (replication timing regulatory factor 1)
- fgfr1a (fibroblast growth factor receptor 1a)
- rpa1 (replication protein A1)
- mre11a (MRE11 homolog A, double strand break repair nuclease)
- ttk (ttk protein kinase)
- xrcc6 (X-ray repair cross complementing 6)
